microRNA set: hsa00630 Glyoxylate and dicarboxylate metabolism
Species: Homo sapiens
Database: miEAA, miRWalk Pathways mature

microRNAs (35):
hsa-miR-93-5p, hsa-miR-16-5p, hsa-miR-17-3p, hsa-miR-186-5p, hsa-miR-29c-3p, hsa-miR-27b-3p, hsa-let-7a-5p, hsa-miR-940, hsa-miR-96-5p, hsa-miR-106b-5p, hsa-miR-122-5p, hsa-miR-484, hsa-miR-15b-5p, hsa-miR-222-3p, hsa-miR-30d-5p, hsa-miR-421, hsa-let-7b-5p, hsa-miR-425-3p, hsa-miR-887-3p, hsa-let-7a-3p, hsa-miR-1180-3p, hsa-miR-155-5p, hsa-miR-1301-3p, hsa-miR-615-3p, hsa-miR-28-5p,
hsa-miR-92b-3p, hsa-miR-877-5p, hsa-miR-324-5p, hsa-miR-193b-3p, hsa-miR-26b-5p, hsa-miR-320a-3p, hsa-miR-183-5p, hsa-miR-30e-5p, hsa-miR-1-3p, hsa-miR-744-5p
